HP_MOTOR_DETERIORATION
Homo sapiens, MSigDB 2026.2.Hs, Human Phenotype Ontology

Motor deterioration. Loss of previously present motor (i.e., movement) abilities. [https://orcid.org/0000-0002-0736-9199]

Exact source: HP:0002333

Members (21):
SDHD, SDHAF1, HEPACAM, RBM28, NOTCH3, PSAP, PRKAR1B, CLN8, MLC1, HGSNAT, GPRC5B, SDHB, SDHA, GRIN2A, CLN6, GALC, PLEKHG4, AQP4, CLN5, MECP2, PDHA1
